Organism: Rattus norvegicus
Source: miEAA, GO Annotations indirect mature

microRNAs (3):
rno-miR-132-3p, rno-miR-212-3p, rno-miR-16-5p

microRNA set: antral ovarian follicle growth (GO:0001547)
